Gene set: Congenital Microcephaly
Species: Homo sapiens
Database: Harmonizome dataset DisGeNET Gene-Disease Associations
Description: Microcephaly (HP:0000252) that is present already at the time of birth. (Human Phenotype Ontology, HP_0011451)
Link: https://www.disgenet.org/browser/0/1/0/C2677180
Set type: disease
Association: gene-disease associations curated from genetic association studies
Measurement: genetic association by data aggregation from genome-wide association and other genetic association studies

Genes (51):
DHCR7 CTNNB1 JAM3 FIG4 TSEN54 ASPM KCNQ1 PHGDH TBX4 TBCD NBN TRIO TAF13 FRMD4A NDE1 TMX2 ALG11 ASNS KATNB1 CPAP SMARCAL1 RBBP8 KIF11 POMT1 TXN
WDR62 CDK5RAP2 PCDH12 CASK EOMES TXN2 FOXG1 SLC1A4 ABCD1 NLRP2 TUBB3 RTTN PIGH PNKP DISC1 TUBA1A VAC14 RNF13 PSAT1 DARS1 MTM1 CLPB GRIN2A ALG1 SNRPE
ZMPSTE24
